Organism: Homo sapiens
Source: Enrichr library Rummagene signatures
Set type: gene sets mined from supplementary tables of open-access papers
Resource: https://rummagene.com/

Labelled down (35):
- RPS18 (ribosomal protein S18)
- EGR1 (early growth response 1)
- TUBB (tubulin beta class I)
- UQCRHL (ubiquinol-cytochrome c reductase hinge protein like)
- PABPC3 (poly(A) binding protein cytoplasmic 3)
- UQCRH (ubiquinol-cytochrome c reductase hinge protein)
- GPAM (glycerol-3-phosphate acyltransferase, mitochondrial)
- BICD1 (BICD cargo adaptor 1)
- MT1X (metallothionein 1X)
- WASH6P (WASP family homolog 6, pseudogene)
- PABPC1 (poly(A) binding protein cytoplasmic 1)
- WASH4P (WASP family homolog 4, pseudogene)
- METTL21A (methyltransferase 21A, HSPA lysine)
- RAB15 (RAB15, member RAS oncogene family)
- SOX13 (SRY-box transcription factor 13)
- CPXM2 (carboxypeptidase X, M14 family member 2)
- NRBP2 (nuclear receptor binding protein 2)
- PET117 (PET117 cytochrome c oxidase chaperone)
- RANBP2 (RAN binding protein 2)
- AK4P3 (adenylate kinase 4 pseudogene 3)
- AK4 (adenylate kinase 4)
- PRKAR2B (protein kinase cAMP-dependent type II regulatory subunit beta)
- RPS10 (ribosomal protein S10)
- JAKMIP2 (janus kinase and microtubule interacting protein 2)
- WASHC1 (WASH complex subunit 1)
- SOX17 (SRY-box transcription factor 17)
- KIF5C (kinesin family member 5C)
- MT2A (metallothionein 2A)
- POU5F1 (POU class 5 homeobox 1)
- WASH3P (WASP family homolog 3, pseudogene)
- GABRE (gamma-aminobutyric acid type A receptor subunit epsilon)
- MTA3 (metastasis associated 1 family member 3)
- POU5F1B (POU class 5 homeobox 1B)
- WASH2P (WASP family homolog 2, pseudogene)
- FAM20A (FAM20A golgi associated secretory pathway pseudokinase)

Gene list: PMC7066331-mmc2.xlsx-PGCLC Vs PGCLCext dwInPGCLCext-Down Regulated Genes In D4C10 PGCLC Compared To PGCLC FoldChange 4 Padj 0 05 RPKM In Either Type Is Greater Than 1
Study: PMC7066331
